Set: Right Ventricular Failure
Species: Homo sapiens
Database: Harmonizome dataset DisGeNET Gene-Disease Associations
Description: Reduced ability of the right ventricle to perform its function (to receive blood from the right atrium and to eject blood into the pulmonary artery), often leading top pitting peripheral edema, ascites, and hepatomegaly. (Human Phenotype Ontology, HP_0001708)
Link: https://www.disgenet.org/browser/0/1/0/C2939447
Set type: disease
Association: gene-disease associations curated from genetic association studies
Measurement: genetic association by data aggregation from genome-wide association and other genetic association studies

Genes (25):
- MYH7 (myosin heavy chain 7)
- IGF1 (insulin like growth factor 1)
- TNF (tumor necrosis factor)
- CRP (C-reactive protein)
- AGT (angiotensinogen)
- CCR8 (C-C motif chemokine receptor 8)
- ATRX (ATRX chromatin remodeler)
- MAP4 (microtubule associated protein 4)
- POSTN (periostin)
- ATM (ATM serine/threonine kinase)
- MME (membrane metalloendopeptidase)
- SELENON (selenoprotein N)
- SDHD (succinate dehydrogenase complex subunit D)
- WIPI1 (WD repeat domain, phosphoinositide interacting 1)
- ADAMTS8 (ADAM metallopeptidase with thrombospondin type 1 motif 8)
- SLC33A1 (solute carrier family 33 member 1)
- HTR2B (5-hydroxytryptamine receptor 2B)
- CXCR4 (C-X-C motif chemokine receptor 4)
- DAXX (death domain associated protein)
- TTN (titin)
- ACE (angiotensin I converting enzyme)
- BMPR2 (bone morphogenetic protein receptor type 2)
- CCR3 (C-C motif chemokine receptor 3)
- AGTR1 (angiotensin II receptor type 1)
- PPARG (peroxisome proliferator activated receptor gamma)
